GO term: spherical high-density lipoprotein particle
Species: Macaca mulatta
Database: Gene Ontology annotations
Description: A mature high-density lipoprotein (HDL) particle, converted from discoidal HDL particles following the esterification of cholesterol in the particle by phosphatidylcholine-sterol O-acyltransferase (lecithin cholesterol acyltransferase; LCAT).
Identifier: GO:0034366
Synonyms: mature HDL; mature high-density lipoprotein particle; spherical HDL
Parent terms: is a high-density lipoprotein particle
Aspect: cellular component
Evidence codes: IBA biological aspect of ancestor; IEA electronic annotation

Genes annotated directly (3):
- A0A5F8AAQ7: part of, IBA
- APOA2 (apolipoprotein A2): part of, IBA; IEA
- APOC2 (apolipoprotein C2): part of, IBA

Genes annotated directly: part of, IEA (4):
APOA1, CLU, PON1, APOM
